# regulation of response to osmotic stress

Organism: Aspergillus nidulans FGSC A4
Source: Gene Ontology annotations
Aspect: biological process
Evidence codes: IEA electronic annotation

Any process that modulates the rate or extent of the response to osmotic stress.

Genes annotated directly (1):
- schA (serine/threonine protein kinase SCH9): involved in, IEA

Further genes annotated to more specific terms (1):
- flbD (protein flbD)

Identifier: GO:0047484
Parent terms: is a regulation of response to stress
Regulates: regulates response to osmotic stress
Child terms with annotated genes: regulation of response to salt stress (1)
